Gene set: ionotropic
Organism: Homo sapiens
Source: Harmonizome dataset GeneRIF Biological Term Annotations
Set type: biological term
Association: gene-biological term associations from literature-supported statements describing functions of genes
Measurement: association by literature curation

Genes (14):
- ADCY5 (adenylate cyclase 5)
- P2RY13 (purinergic receptor P2Y13)
- P2RX1 (purinergic receptor P2X 1)
- CACNA1C (calcium voltage-gated channel subunit alpha1 C)
- SHANK2 (SH3 and multiple ankyrin repeat domains 2)
- TRPA1 (transient receptor potential cation channel subfamily A member 1)
- GRIA1 (glutamate ionotropic receptor AMPA type subunit 1)
- GRIK2 (glutamate ionotropic receptor kainate type subunit 2)
- P2RX7 (purinergic receptor P2X 7)
- TRPC5 (transient receptor potential cation channel subfamily C member 5)
- GRIN2A (glutamate ionotropic receptor NMDA type subunit 2A)
- P2RY1 (purinergic receptor P2Y1)
- BAX (BCL2 associated X, apoptosis regulator)
- GRIK3 (glutamate ionotropic receptor kainate type subunit 3)
